InterPro Predicted Protein Domain Annotations
Organism: Homo sapiens
Source: Harmonizome
Protein domains predicted for gene products based on sequence similarity to known domain signatures

GOLGA6L10, GOLGA6L19, GOLGA6L4, GOLGA6L9 (Golgin subfamily A member 6-like)
CNOT8 (CCR4-NOT transcription complex subunit 8)
CCK, GAST (Gastrin/cholecystokinin peptide hormone)
EMSY (EMSY N-terminal)
POMC (Pro-opiomelanocortin N-terminal)
HBS1L (HBS1-like protein, N-terminal)
DIPK1A, DIPK1B, DIPK1C (FAM69, N-terminal)
SF3B2 (Domain of unknown function DUF382)
TUBG1, TUBG2 (Gamma tubulin)
MRFAP1, MRFAP1L1 (MORF4 family-associated protein 1)
EARS2, EPRS1, QARS (Glutamyl/glutaminyl-tRNA synthetase)
PSMC3IP (Tat binding protein 1-interacting)
ADA2 (Adenosine/AMP deaminase N-terminal)
ATE1 (Arginine-tRNA-protein transferase 1, eukaryotic)
DIDO1, PHF3, TCEA1, TCEA2, TCEA3 (Transcription elongation factor S-IIM)
TAF1, TAF1L (Transcription initiation factor TFIID subunit 1, domain of unknown function)
TYW3 (tRNA wybutosine-synthesizing protein)
ISCU (ISC system FeS cluster assembly, IscU scaffold)
IER2, IER5, IER5L (Immediate early response)
PGS1 (Phospholipase D, phosphatidylserine synthase type)
ATAT1 (Alpha-tubulin N-acetyltransferase)
PDGFC (Platelet-derived growth factor C)
TERF2IP (TRF2-interacting telomeric protein/Rap1, C-terminal)
ERCC5, EXO1, FEN1, GEN1 (Helix-hairpin-helix motif, class 2)
GCAT (2-amino-3-ketobutyrate coenzyme A ligase)
IL20RA (Interleukin-20 receptor alpha)
VPS28 (Vacuolar protein sorting-associated, VPS28, N-terminal)
APOB, MTTP (Vitellinogen, beta-sheet N-terminal)
SIRT1, SIRT3, SIRT4, SIRT5 (Sirtuin family, catalytic core small domain)
SUPT4H1 (Transcription initiation Spt4)
